Organism: Homo sapiens
Source: SMPDB, Enrichment Map gene sets

Genes (8):
ACLY MDH1 ME1 MPC1 PC PDHA1 PDHB SLC25A11

Pathway: Transfer of Acetyl Groups into Mitochondria
Identifier: SMP0000466
